EML1
Homo sapiens, miEAA, NPInter mature

microRNAs (29):
- hsa-miR-101-3p
- hsa-miR-1229-3p
- hsa-miR-1245a
- hsa-miR-1248
- hsa-miR-1263
- hsa-miR-128-3p
- hsa-miR-1468-5p
- hsa-miR-16-1-3p
- hsa-miR-18a-3p
- hsa-miR-1913
- hsa-miR-1915-3p
- hsa-miR-19a-3p
- hsa-miR-19b-1-5p
- hsa-miR-2115-3p
- hsa-miR-216a-3p
- hsa-miR-27a-3p
- hsa-miR-27b-3p
- hsa-miR-302a-3p
- hsa-miR-3065-3p
- hsa-miR-30a-3p
- hsa-miR-30b-3p
- hsa-miR-30c-1-3p
- hsa-miR-30d-3p
- hsa-miR-30e-3p
- hsa-miR-3681-3p
- hsa-miR-502-3p
- hsa-miR-513a-3p
- hsa-miR-570-3p
- hsa-miR-573
